Relations of Homo sapiens ANKRD40CL in MSigDB transcription factor motif sets, through Pathway Commons

ANKRD40CL has its expression controlled by PAX2.